Compound: Adriamycinol
Species: Homo sapiens
Database: DSigDB
Evidence: text mining of abstracts

Genes named with it (1):
- CBR1 (carbonyl reductase 1): PMID 22343424, 22343424, 22982121, 22982121, 24975222, 24975222
